Transcription factor: ZNF286B (zinc finger protein 286B (pseudogene))
Species: Homo sapiens
Database: ChEA3 tissue library, liver
Content: genes co-expressed with the factor in samples of this tissue

Co-expressed genes (300):
VDAC1P8, GAN, AC002429.5, PARGP1, ERCC4, KIF27, FER1L5, ZNF969P, CSNK1G1, ARMH4, DCP1A, PRIM2, METTL6, RP11-252A24.2, CD99P1, SMG1P6, CCDC180, RAB40A, RP11-1223D19.2, SUGT1P3, BRD3OS, CA5B, RP11-551L14.4, MYLK4, FBXL13,
OAZ3, CCDC192, KLRA1P, RP11-381O7.3, RP11-295H24.3, RP11-100G15.12, PARG, DNAL1, RAB28P5, RP11-458D21.5, ZNF267, IQCH, ZFP90, ATCAY, GJA9, UBE2Q2P2, CHRNB2, SEPTIN7P6, ZNF718, PPP1R2P1, FDPSP3, CSPG4P11, HAPSTR1, RP3-454G6.2, RP3-449O17.1,
LDHAL6B, AC093642.5, ANKRD7, RP11-206L10.8, RPL23AP53, BMS1P2, PPP1R2, NKAPP1, ATE1OSP, SCG3, RP11-885B4.2, RP11-497H16.7, AC092798.2, SUGT1P1, LRRC74BNL, STXBP4, UBE2Q2P1, RP11-113D6.10, ADAD2, STRIP1, ZNF778, RP11-478C6.2, SMURF2P1, MATN1, EEF1DP2,
CCDC150P1, RP11-340E6.1, RPL23AP87, H3-7, LRTM3, AC093724.2, RP11-496H1.1, RP11-212P7.1, RP11-55J15.2, BMS1, OR2C3, RP11-611O2.3, MYOT, BMS1P4, BEND3P1, SCAMP1, TMEM231, AC092835.2, RP11-23J9.7, ULK4P2, AC023908.1, DNAAF4, HNRNPCP2, LA16C-306E5.2, GTF2IP7,
ZNF322, AC156455.2, CC2D2B, LASP1NB, TSTD3P, SLC25A51, RP11-23J9.6, SVIL2P, MED28P7, RP4-614O4.11, GLUD1P3, PCBP2P1, GPN1, DUXAP8, IFT38, MUC22, ALG1L2, WASHC2FP, CSPG4P10, LINC00674, MIPEPP3, FAM187B2P, ALG10, SLC30A5, CTD-2547E10.6,
CEP164P1, API5P2, ZNRF2P2, AF011889.5, RP11-322E11.6, C1QTNF9B, CASP8AP2, ADIPOQ, SPDYE18, WASHC2EP, DNM1P51, ZNF705EP, SUGT1, PKD1L3, FADS2B, RP11-403F21.4, ULK4P1, RP11-553K23.2, CTC-250P20.2, RP11-343C2.7, HMGN2P35, HNRNPA1P62, CHFR, RP11-741G21.1, RP11-98L12.2,
ADRB3, CENPN, MRPS31P4, XX-CR54.1, ALX3, CREB1, RP3-465N24.5, FAM238B, RP11-274B21.13, LINC03124, EXO5, ENPP7P1, ZNF518A, RPS10P16, RP11-69H7.2, RP11-508N22.9, DFFBP1, ANKRD20A17P, RP5-937E21.8, AC005779.2, AC243587.1, HMGN2P5, GNRHR, CTD-2313N18.7, BP-2171C21.2,
ANTXRLP1, GS1-259H13.13, AC004381.8, C3orf86P, RP11-343C2.9, PTCHD3P1, RP11-382B18.5, BMS1P21, SETMAR, H3P4, RP11-697N18.3, EAF1, AC016582.2, AC000095.12, FAM91A3P, RP11-84A14.6, IDI2, HLA-L, RP11-834C11.7, XX-FW81066F1.2, RP11-403I13.4, ASB15, RP13-210D15.4, PSPC1P1, RP11-643G16.4,
BMS1P7, LIAT1, RRN3P2, CTD-2666L21.1, VPS11, GLUD1P6, RP11-369J21.13, SPTLC1P1, RP11-407P15.1, OFD1P6Y, RP11-848P1.9, DEFB109D, YTHDF3, CFAP99, RIOX1, AC018804.6, RP11-1221G12.2, SPINK7, CCDC179, ZNF19, RP11-303G3.6, TRIM26BP, ZC3H12B, AC007389.1, OR5AK2,
AC007228.8, RBBP4P2, RPL13P6, RP11-726G1.1, RP11-27I1.4, HNRNPA1P7, SCGB1A1, HCG22, RP11-6B6.3, RPS21P4, CH17-478G19.2, CATSPERZ, ENPP7P4, PTENP1, LRP2BP, CLCP1, NFATC3, SRP54-AS1, RP11-727A23.1, FAM25A, CCPG1, BMS1P3, AL365273.1, ESRRAP2, RP11-495P10.10,
ADAM20P1, PFN1P6, HSFY2, FAM184B, TEX12, MRPL35P3, FAM238A, RP11-128B16.5, TSSK2, RP11-551L14.8, RP11-848G14.2, ST13P5, RGS9, RP5-1065J22.4, ST3GAL1P1, NUS1P2, SUGT1P2, RPSAP41, UBE2L2, GHRL, FAM25BP, RP11-17M15.2, RPL23AP34, RP11-464D20.2, RP11-266K4.1,
AC130709.1, DISC1, RP11-104G3.2, RP11-795F19.5, RP11-574E24.3, AC213203.1, MRPL35P2, AC010642.2, PPP1R2P2, RP11-157L3.6, RBBP4P1, RP11-236F9.2, RP11-25H11.1, PCBP2, CCL27, RPL23AP51, CTD-2207L17.1, SYNJ2BP-COX16, INSL6, CLCA4, GPR79P, KRTAP5-11, ZNF512, ERICH6, LINC01347
